Disease: Ductal Carcinoma
Species: Mus musculus
Database: Rat Genome Database disease ontology annotations
Description: Malignant neoplasms involving the ductal systems of any of a number of organs, such as the MAMMARY GLANDS, the PANCREAS, the PROSTATE, or the LACRIMAL GLAND.
Identifier: DOID:9008138
Synonyms: ductal carcinomas
Parent terms: is a adenocarcinoma; is a Ductal, Lobular, and Medullary Neoplasms
Child terms with annotated genes: ductal carcinoma in situ (56); breast ductal carcinoma (79); pancreatic ductal carcinoma (135)
Evidence codes: EXP inferred from experiment; ISO sequence orthology

Genes annotated directly (13):
- Agtr1a (angiotensin II receptor, type 1a): EXP from CTD PMID:8389152
- Bcar1 (breast cancer anti-estrogen resistance 1): ISO from CTD PMID:29295717
- Ca9 (carbonic anhydrase 9): ISO from CTD PMID:20526721
- Cdh1 (cadherin 1): ISO from CTD PMID:29295717
- Foxa1 (forkhead box A1): ISO from CTD PMID:29295717
- Hif1a (hypoxia inducible factor 1, alpha subunit): ISO from CTD PMID:20526721
- Hsp90aa1 (heat shock protein 90, alpha (cytosolic), class A member 1): ISO PMID:19322027
- Myc (Myc proto-oncogene, bHLH transcription factor): ISO from CTD PMID:29295717
- Pten (phosphatase and tensin homolog): ISO from CTD PMID:29295717
- Slc2a1 (solute carrier family 2 (facilitated glucose transporter), member 1): ISO from CTD PMID:20526721
- Spop (speckle-type BTB/POZ protein): ISO from CTD PMID:29295717
- Stat5a (signal transducer and activator of transcription 5A): ISO from CTD PMID:15609129
- Trp53 (transformation related protein 53): ISO from CTD PMID:29295717

Further genes annotated to more specific terms (234):
Cd40, Nherf1, Alb, Mir142, Ptges, Rictor, Mapk8, Tsc2, Cfhr2, Hspa8, Adgrb1, Pgr, Il18, Pold1, Clu, Ccnd3, Got1, Cd59b, Hey2, Nefl, Lztr1, Arg2, Pak2, Mapk3, Runx3,
Ace, Thbs1, Vhl, Prkca, Fgf2, Bcl2, Brca2, Kit, Nbn, Atf4, Serpinb5, Rad54l, Dnmt1, Ang, Ccnd1, Notch3, Egf, Hes1, Ptgs2, Notch4, Pax6, Cdk6, Pparg, Arpc2, Ptprb,
Bsg, Tgfbr2, Mmp13, Tff1, Csnk1e, Slco1b2, Flt1, Rela, Kiss1, Adam8, Casp6, Ptger1, Igf1, Pgf, Aurka, Vegfa, Anxa5, Jup, Foxm1, Rac1, Pcna, Muc5b, Men1, Ezh2, Krt7,
Muc4, Areg, Birc5, Ldhb, Rad50, Mir873a, Il4, Muc5ac, Tgfb2, Muc3a, Pms1, Cxcl11, Muc1, Tmbim6, Ptprm, Igf1r, Abcb1a, Mir155, Palb2, Hspa1b, Msh6, Ncoa4, Hey1, Erbb4, Timp4,
Adam9, Cdk4, Rnf2, Notch1, Fgd1, Gpnmb, Hdac1, E2f1, Nme1, Brms1, Tgfbr1, Rala, Src, Fasl, Bnip3, Tnfrsf10b, Jag1, Cckbr, Gstp1, Tert, Fscn1, Dtx1, Ptk2, Msln, Sod2,
Mgmt, S100a8, Palld, Ins2, Ikbkb, Ubr5, Pld1, Vnn1, L1cam, Tymp, Akr1c18, Trp73, Akt1, Cd274, Ccl5, Inha, Cldn4, Adam28, Mmp9, Glipr2, Slc2a2, Ntrk3, Ebag9, Hoxb13, Kitl,
Zzz3, Heatr1, Agr2, Osm, Stk11, Nos2, Kras, Mdm2, Anxa8, Serpina1e, Foxc1, Fosl1, Hsd17b1, Brca1, Akr7a5, Anxa2, Dlg1, Ar, Timp2, Hoxb7, Tgfb3, Il13, Rb1, Bmi1, Erbb3,
Il4ra, Pik3cg, Dtx4, Apc, Crkl, Ndrg1, Xrcc1, Rxra, Smad2, Socs2, Mmp2, Anxa1, Fubp1, Atm, Jag2, Prkci, Map2k4, Mcm7, Klk10, Smo, Ace2, Map3k7, Dnmt3b, Smad4, Cdkn2a,
2200002D01Rik, Socs3, Wif1, St14, Plk4, Met, Cckar, Snta1, Cbx7, Vegfc, Cd44, Ager, Bag1, Top2a, Hspa1a, Fhit, Tmprss3, Ccnd2, Pik3r2, Calr, Mier3, Kdm2b, Cdkn1a, Erbb2, Vegfd,
Apoc1, Nfe2l2, Gen1, Yeats2, Xiap, Mir494, Socs1, Msh2, Tgfb1
